TMEM243 (Homo sapiens): relations recorded in curated interaction databases

TMEM243 interacts with AQP6 (IntAct/BioGRID) [PMID 32296183]; BIK (IntAct/BioGRID) [PMID 32296183]; CD33 (IntAct/BioGRID) [PMID 32296183]; CD47 (BioGRID) [PMID 33961781]; CD74 (IntAct/BioGRID) [PMID 32296183]; CD79A (IntAct/BioGRID) [PMID 32296183]; CISD2 (IntAct/BioGRID) [PMID 32296183]; CLEC14A (IntAct/BioGRID) [PMID 32296183]; CPLX4 (IntAct/BioGRID) [PMID 32296183]; CREB3 (BioGRID) [PMID 21516116]; EBP (IntAct/BioGRID) [PMID 32296183]; ELOVL4 (IntAct/BioGRID) [PMID 32296183]; ELOVL5 (IntAct/BioGRID) [PMID 32296183]; ERGIC3 (IntAct/BioGRID) [PMID 32296183]; FAM174A (IntAct/BioGRID) [PMID 32296183]; FAM209A (IntAct/BioGRID) [PMID 32296183]; GJA8 (IntAct/BioGRID) [PMID 32296183]; GPR108 (IntAct/BioGRID) [PMID 32296183]; GPR152 (IntAct/BioGRID) [PMID 32296183]; GPR37L1 (IntAct/BioGRID) [PMID 32296183]; GPX8 (IntAct/BioGRID) [PMID 32296183]; HSD17B13 (IntAct/BioGRID) [PMID 32296183]; JAGN1 (IntAct/BioGRID) [PMID 32296183]; KIR2DL3 (IntAct/BioGRID) [PMID 32296183]; LIME1 (IntAct/BioGRID) [PMID 32296183].
TMEM243 interacts with LMNA (BioGRID) [PMID 24623722]; LRP10 (IntAct/BioGRID) [PMID 32296183]; MRM1 (IntAct/BioGRID) [PMID 32296183]; MTIF3 (IntAct/BioGRID) [PMID 32296183]; MUC1 (IntAct/BioGRID) [PMID 32296183]; PLP1 (IntAct/BioGRID) [PMID 32296183]; PSCA (BioGRID) [PMID 32296183]; RETREG3 (IntAct/BioGRID) [PMID 32296183]; RMDN3 (IntAct/BioGRID) [PMID 32296183]; SAR1A (IntAct/BioGRID) [PMID 32296183]; SCN3B (IntAct/BioGRID) [PMID 32296183]; SEC11C (IntAct/BioGRID) [PMID 32296183]; SSMEM1 (IntAct/BioGRID) [PMID 32296183]; TMEM101 (IntAct/BioGRID) [PMID 32296183]; TMEM14B (IntAct/BioGRID) [PMID 32296183]; TMEM35A (IntAct/BioGRID) [PMID 32296183]; TMEM45B (IntAct/BioGRID) [PMID 32296183]; TMEM80 (IntAct/BioGRID) [PMID 32296183]; TMPRSS2 (IntAct/BioGRID) [PMID 32296183]; ZFYVE27 (IntAct/BioGRID) [PMID 32296183].